# Lin54 (lin-54 DREAM MuvB core complex component)

Organism: Mus musculus
Source: DoRothEA, low-confidence levels D and E
Confidence scale: A (highest, curated) to E (lowest, predicted from motifs or co-expression)

Confidence E, positive mode of regulation (385):
Hoxc10 Prdm14 Psmf1 Hmg20b Vps35 Pcsk2 Mthfr Myh9 Trim55 Far2 Rbfox1 Slc5a12 Anln Tmem26 Or5m11 Orc1 Pde8a Ugt2a2 Atad1 Srsf11 Thumpd1 Rassf2 Or5m9b Plxdc2 Gabra5
3110001I22Rik Sdc4 Dst Zfp317 Suz12 Hnrnpf Dmap1 Ccl28 Rpl18 Smim8 Slc44a3 D1Pas1 Cdk5rap1 Ttc9b Zfp280d Cnot10 Pik3ip1 Parvb Uevld Or5m9 Slc25a26 Psd3 Zg16 Ibsp Neil2
Rhd Siglecg Cox5b Ube3a Daam1 Nme4 Osgin1 Epcam Dnaaf3 Trim34a Usp11 Serpinb9h Axin2 Ctsg Wrap73 Slc6a4 Smox Dnajc14 Serpinb6d Tmed10 F2rl2 Nbas Adgrv1 Erich1 Dusp16
Tmprss6 Map3k9 C1qtnf7 Dlgap3 Samsn1 Kif21a Tmem128 Lcp1 Dsg1c Or51b6b Or13a1 Lrig1 Gnl2 Bmx Serpinb9g Mtx3 Atp10d Cpxcr1 Sptb Hoxb6 Slc12a1 Heatr6 Ccdc88a Eif4g3 Tmem247
Fermt1 Or52n5 Ric1 Msh2 Tmem260 Phf3 Cant1 Slc44a2 Helz Tyk2 Ptpro Atf7ip Hnrnpd Jup Anxa1 Macf1 Mterf1a Kazn Myo6 Limch1 Arhgef33 Fbp1 Mphosph8 Rttn Majin
Strc Usp48 Rad1 Gmfg Map4k5 Wwp2 Ppp1r9a Ttc32 Tada2a Dcaf8l Brd7 Zscan29 Oxgr1 Sipa1l1 Ripor2 Aqp4 Garin5b Ddx3x Zeb1 Pfkm Serpinb9c Hmgcr Rdh11 Ipo5 Erc1
Asgr1 Or4k5 Cox5b-ps Acaca Dsg1b Commd8 Cds2 Zmym2 Apaf1 Ugt2a1 Or10a3m 1110059G10Rik Lonp2 Cfap298 Cntrob Serpinb9b Pbdc1 Smco3 Tpte Sirpb1b Dtna Kidins220 P4ha1 Spata7 Tas2r120
Clec12a Mrtfa Ramp2 Chd9 Dnajb4 Lrfn5 Ndufaf7 Flt1 Aifm2 Ncoa4 Or5m11b Alg5 Tas2r136 Gpr176 Zfp507 Nemf Dmd Dlgap5 Mbip Fam110b Slc28a3 Ccr9 Olr1 Nfkbia Pik3ap1
Lrrc32 Osbp2 Klc4 Igfl3 Trpm2 Evi5 Serpinb9e Ugt2a3 Mtpap Ddx42 Marf1 Abca13 Irag1 Otoa Actr8 Fam13c Cspp1 Dctn2 Dsg1a Eya2 Serpinb6a Fut4 Ucp3 Gnat3 Diaph3
Or2j3 Piwil4 Kcnh5 Ccny Usp47 Agbl2 Ror2 Armc1 Pdgfb Neu3 Pum3 Polk Gzf1 P2ry10 Serpinb2 Nutm2 Lpo Gsg1 Nell1 Rbbp9 Ahr Poc1b Taok1 Higd1c Pard3
Serpinb6e Dazl Or10a48 Tbc1d22b Wsb1 Unc119 Slf1 Arhgef28 Mindy2 Lipf Mterf1b Zfp653 Sirpa Abcd3 Trim66 Sirpb1c Ubfd1 Xpo1 Dio2 Robo1 Hdac9 Or6c74 Arid1a Dyrk1a Rundc3b
Btbd10 Entrep1 Tmco2 Nlrp10 Mid1 Pphln1 Slc2a13 Basp1 Trpm1 Atp6ap2 Tnfsf11 Pde4d Gabrr1 Or10a3 Sh3kbp1 Tsc22d1 Slc38a9 Ikzf4 Bora Eea1 Mapre2 Rab8b Jak1 Prmt8 Galnt4
Cntnap3 Ndst2 Or6c2 Nedd4l Mis18bp1 Cdyl Rsbn1l Wbp2nl Ogdh Ddx3y Eif4enif1 Tmem156 Srpk1 Mzt1 D17H6S53E Ldah Or10a3n Trim37 Or10a3b Ankrd17 Lpcat3 Or5l13 Mpdz Chd7 Dicer1
Or4d11 Hmgcs1 Golga5 Smim12 Cubn Nbea Sulf2 Sirpb1a Mthfd2l Ric8a Or10a49 Gata4 Or51b6 Ccdc125 Smug1 Spire1 B3galt5 Depdc1a Larp4 Runx1 Neto2 Mbtps2 Spef2 Smn1 Rb1
Chrna7 Clec1b Iqsec2 Kif15 Numa1 Sgip1 Pip4k2a Serpinb6b Chd2 Serpinb9f Serpinb6c Agxt2 Serpinb9d Themis2 Tmem266 Pla2g6 Or52k2 Plcb1 Pparg Rps27a Huwe1 Prlr Cmtr1 Unc13c Mtmr6
Or5l14 Syne2 Cacnb2 Frmd5 Pigt Atf7ip2 Catsperz Serpinb9 Atad5 Trim34b
